Tonsil-L2-Monocytes
Homo sapiens, Enrichr library Azimuth 2023

Set type: marker genes of a cell type
Resource: https://azimuth.hubmapconsortium.org/

Genes (9):
- S100A9 (S100 calcium binding protein A9)
- FGR (FGR proto-oncogene, Src family tyrosine kinase)
- MTMR11 (myotubularin related protein 11)
- CDA (cytidine deaminase)
- FCGR1BP (Fc gamma receptor Ib, pseudogene)
- S100A12 (S100 calcium binding protein A12)
- S100A8 (S100 calcium binding protein A8)
- FCGR1A (Fc gamma receptor Ia)
- CSF3R (colony stimulating factor 3 receptor)
